Disease: multiple mitochondrial dysfunctions syndrome 6
Species: Rattus norvegicus
Database: Alliance of Genome Resources disease annotations
Description: A multiple mitochondrial dysfunctions syndrome that is characterized by hypotonia, inability to walk, poor speech, intellectual disability, and motor abnormalities, such as ataxia, dystonia, and spasticity with onset in early childhood and has material basis in autosomal recessive homozygous or compound heterozygous mutation in the PMPCB gene on chromosome 7q22.
Identifier: DOID:0070332
Synonyms: MMDS6; PMPCB-related condition; PMPCB-related mitochondrial disorder
Parent terms: is a autosomal recessive disease; is a multiple mitochondrial dysfunctions syndrome
Evidence codes: IEA electronic annotation

Associated genes (2):
- Pmpcb (peptidase, mitochondrial processing subunit beta): implicated via orthology, IEA based on MAS1 (Sce), PMPCB (Hsa)
- Uqcrc1 (ubiquinol-cytochrome c reductase core protein 1): implicated via orthology, IEA based on MAS1 (Sce)
